# high temperature induced L1 arrest WBPhenotype:0001986

Organism: Caenorhabditis elegans
Source: WormEnrichr library Phenotypes WormBase 2018
Set type: genes associated with a phenotype

Genes (9):
- C09G4.4 (uncharacterized protein)
- isw-1 (Chromatin-remodeling complex ATPase chain isw-1)
- lin-35 (Retinoblastoma-like protein homolog lin-35)
- mes-2 (Histone-lysine N-methyltransferase mes-2)
- mes-3 (Polycomb protein mes-3)
- mes-4 (Histone-lysine N-methyltransferase mes-4)
- mes-6 (Polycomb protein mes-6)
- mrg-1 (Mortality factor related protein 1)
- sumv-2 (Protein sumv-2)
